Disease: paroxysmal nocturnal hemoglobinuria
Species: Homo sapiens
Database: Rat Genome Database disease ontology annotations
Description: An acquired hemolytic anemia that is characterized by abdominal pain, hematuria, esophageal dysmotility and thrombosis, has material basis in defect in the cell membrane glycosyl phosphatidylinositols that protect red blood cells from the innate complement immune system.
Identifier: DOID:0060284
Synonyms: cold paroxysmal hemoglobinuria; Marchiafava Micheli Syndrome; paroxysmal hemoglobinuria
Parent terms: is a myelodysplastic syndrome; is a hemoglobinuria
Child terms with annotated genes: Paroxysmal Nocturnal Hemoglobinuria 1 (2); Paroxysmal Nocturnal Hemoglobinuria 2 (1)
Evidence codes: EXP inferred from experiment; IAGP association of genotype and phenotype; IDA direct assay; IEP expression pattern

Genes annotated directly (7):
- CXCR4 (C-X-C motif chemokine receptor 4): treatment, IEP PMID:22206707
- PIGA (phosphatidylinositol glycan anchor biosynthesis class A): EXP from CTD PMID:15720958; IAGP from ClinVar; IAGP PMID:12424196
- HLA-DQA1 (major histocompatibility complex, class II, DQ alpha 1): IAGP PMID:12070003
- C3 (complement C3): IDA PMID:6915939
- PIGT (phosphatidylinositol glycan anchor biosynthesis class T): EXP from CTD PMID:25417052
- C5 (complement C5): IAGP from OMIM; IAGP from ClinVar PMID:25741868; IAGP from ClinVar PMID:28492532
- HLA-DQB1 (major histocompatibility complex, class II, DQ beta 1): IAGP PMID:12070003
